Gene group: Dna ligases (DNALIG)
Species: Drosophila melanogaster
Database: FlyBase gene groups
Identifier: FBgg0000846
Parent terms: subgroup of Phosphoric ester ligases (PELIG)

Members (3):
- DNAlig1 (DNA ligase 1)
- DNAlig4 (DNA ligase 4)
- DNAlig3 (DNA ligase 3)
